Organism: Homo sapiens
Source: ChEA3 tissue library, hematopoietic
Content: genes co-expressed with the factor in samples of this tissue

Co-expressed genes (300):
OR9G3P, OR4E2, GTF2IP14, SLC9C2, GTF2IP5, ODF1, RP11-435F17.3, HMGB3P2, RPL26P34, RGS2, RP11-179G8.1, RFT1, PLAC8, VSIG8, AC079354.6, CCDC6, ASPDH, ATP5MGP2, CLCA3P, RP11-355K23B.1, GRK4, SPRN, RP11-1149M3.2, ACAP2, SETP22,
GAPDHP39, HMGN2P38, CTC-507E12.1, BICRAL, RP11-751L19.1, TRIM50, TBC1D23, CTD-2526L21.3, LRCH2, TUBB4BP5, CCNJP1, PHC1, MTRNR2L8, ZNF292, MTND5P6, AZU1P1, RPL7AP23, AP000889.1, ZNF141, RALGAPA1, HMGB3P6, DUX4L18, RP11-40H19.1, PPIAP15, HMGN2P32,
RP11-46A10.6, IRF9, RPL30P2, GYPE, MTND6P8, RPL3P13, PPIAP3, CDK19, MTRNR2L6, RAD18, TRIM69, USP9YP28, CTDNEP1, MTRNR2L12, RP11-326C3.16, MTRNR2L1, PRPSAP2, RP11-219G10.1, IL3, TTC9C, CLIC4P2, YBX1P1, RP11-447G11.1, ACTBP12, PRPF38B,
DUSP8P5, F2RL2, DHRS4L1, IFT54, MYSM1, RP11-244J10.1, EIF4A2, CRKL, SNX2, RP11-603J24.9, HMGN2P25, SDCBP, MTND5P2, DUSP5, RP13-198D9.4, TAC4, MTRNR2L10, TMPPE, PRRC2C, CTD-2643K12.1, HMGN2P23, EIF4HP2, MTND6P12, REEP5, ING3,
LSM14A, TMOD4, DUS4L, AC010733.5, RPS2P24, DNTTIP2, C19orf84, RP11-9G10.1, YLPM1, MTCO1P2, ANP32A, RP11-582E3.4, INO80, MYB, CEP15, FPGT-TNNI3K, RP11-797H7.1, AGL, RP11-5O23.1, RTKN, ACBD5, MED20, NDUFA5P11, RP11-1H15.1, COMMD2,
PLEKHG6, SPG11, RP11-17G11.1, GPAT4, TRIM65, RP13-93L13.1, CTC-260E6.7, IGKV1OR9-2, AC068134.10, NOTCH2NLA, CCDC28A, TPR, SMARCC1, SPMIP7, RP11-820I16.2, MTCO1P15, PCM1, RPL12P11, G6PC1, RAB7A, RPL36P16, LRIG1, IRAG2, MAST3, RP11-685B14.1,
TCEAL4, RP11-392O18.2, CCNJ, ROCK1, GLRXP1, C12orf76, IRGQ, AP000769.1, RPS26P8, AC005776.1, ZFPL1, RP11-45J1.1, GSK3B, MTRNR2L5, RP11-141C7.2, KLRA1P, PPP4R1L, RP11-130L8.3, MED13, HSPA8P5, RP11-241J12.1, LRBA, USP9YP14, CAP2P1, UHRF2,
IGKV1OR2-2, KRR1P1, NKTR, GPATCH11, VPS33A, SLC25A31, ABI1, RALYL, RANP6, CTB-60B18.23, KIF2A, KRT8P46, ZNF614, RP11-119H12.1, RP3-329A5.1, ARPC3P1, ATF2, FNBP1, COL6A4P2, CTD-2339M3.1, UTRN, SETX, CCND2, ATXN1, CTBS,
RP11-442P12.2, LCN6, HNRNPH3, VN1R85P, RP4-756H11.5, RFX7, ANP32AP1, POLHP1, FAM185A, CGB1, CYGB, RP4-738P11.3, SRRM1P3, ZBED3, NCOA3, ARHGAP35, ZNF334, ENPP7P11, ARPC3P2, AC012354.8, HMBOX1, AC090094.1, RP1-49C23.1, RP11-195F19.5, RP1-288M22.1,
FAM74A4, RP5-1099D15.1, TPRX1, TXLNG, MTRNR2L11, MYCBP2, YY1AP1, CDC42P3, PPFIA1, RP11-256K7.1, RDX, GPR75, MUC6, MFSD1P1, SFT2D2, LNPEP, RP11-804H8.5, AC096664.1, TMF1, MRPS21P1, CARM1LP, COX7CP1, RPSAP5, RPL12P1, GTF2I,
LSM5, ATP9B, RP4-669P10.19, MED23, CLMN, GTF2IP2, XBP1P1, TAF15, RP11-466F5.6, RGPD8, RP11-1217F2.19, ELK4, IGSF11, TAPBP, RP11-114N19.5, PSMC1P7, KLHL14, DMXL1, IGSF1, WDR26, PTBP3, PP2D1, TAOK1, GAPDHP69, TMEM108,
RP11-248C1.3, RP11-396C23.3, RP11-365H23.1, RP11-115A15.2, MTND5P25, RP11-73B8.1, AC009133.22, INPP4B, TP53AIP1, RP11-680H20.1, CDC73, CRIPTOP6, CEP68, RPL31P52, PCGF3, SMG7, MT-ND6, AC026150.6, TAF7, EIF3A, NFKB1, RUNX1, DNAJC1, TRAJ22, RP1-164F3.8

Transcription factor: GATAD2B (GATA zinc finger domain containing 2B)
